Organism: Homo sapiens
Source: Harmonizome dataset GDSC Cell Line Gene Expression Profiles
Set type: cell line
Association: gene-cell line associations by differential expression of gene across cell lines
Measurement: gene expression by microarray

High expression (178):
ERN2, LAD1, SPINK4, NDFIP1, CYP2J2, MIPEP, FASLG, DENND4C, NOX1, DPEP1, ABHD2, ZNF117, IFT88, PCCA, HSD17B4, FBXL6, ADAP1, GNPAT, SPRR1A, CYP39A1, ATP10B, CLOCK, SPRR2B, AP1S1, CEMIP2,
MUC3B, MICU2, CTSE, DEFA6, PCSK7, DEFA5, AK1, CLDN3, HSDL2, GALE, GPA33, ABO, PPP1R12B, DTX2, TRIM15, CANT1, FUT2, CALML4, EPS8L3, VILL, SEMG1, PIP5K1B, APOBEC1, SLC5A1, TNFSF15,
USH1C, HDHD3, FUT3, SLC35D2, VIPR1, CDX1, DHRS12, AOAH, KLK1, HSD3B1, AMACR, MST1R, RAB11FIP1, MYH4, ADRA2A, ZNF432, MLEC, BIK, RAB14, PRSS3, SHB, TST, GRTP1, TESC, RTEL1,
TMEM63A, SLC28A3, IL20RA, BCL2L14, KLK10, FABP1, ZDHHC3, SECISBP2, UFM1, ABHD11, CST1, MSH3, NFX1, EFCAB14, MYO1D, LGALS4, TM4SF20, SLC1A5, EDAR, CDH17, SLC37A1, CAPN1, KRT20, ACSL5, RAB20,
SPRR3, CLIC1, MUC13, GSTK1, UNC13B, GCC2, SLC52A2, TSC22D1, CYB5B, CRYL1, CYP51A1, BMP4, ACAA2, CMTM6, CAPN15, TJP3, POU4F3, IL22RA1, FCGBP, RNPEP, SEMA4G, DNAJC15, SPAG7, FUT6, GPR35,
TSPAN8, SACK1E, TXN, GPSM2, GPALPP1, CYP3A5, FEM1C, DKK4, NT5C, NEK3, GALNT12, KCNQ1, ACADVL, MGAT5, EXOSC8, SLC12A2, SPTBN1, MYO1A, TES, SOX9, PHF2, SKAP1, ATP7B, PCSK6, ARHGAP32,
OSBPL3, CUL4A, SLC7A1, FAM120A, MYO7B, GNE, ANXA13, TMC5, CRAT, AGMAT, CASP5, HEPH, CES2, C4BPB, RAD50, ACSM3, FAAH, LRCH1, ABCB1, GUCY2C, OLFM4, KCNV1, CFTR, PLEKHJ1, TRAF5,
EVX1, GPX2, CXCL3

Low expression (176):
FAM168A, NIF3L1, MNAT1, H4C8, SACS, COL4A5, MYOZ1, P3H1, AMBP, ZNF274, HDGFL3, ITGA5, GALK1, GAMT, AGPAT4, HP1BP3, ZNF358, ZNF606, SLC43A3, FKBP1B, HOXD3, MYO15A, SCPEP1, EHMT1, LMAN2L,
ZBTB10, MYO5A, DZIP3, PCDHA9, AFF2, DNMT3B, SOAT1, H2BC15, PRPS1, SERPINA10, HK1, RIT1, RPS6KA6, FADS2, ASAP3, BDH2, NR3C1, FNBP1, CNTN5, PIGH, CTSF, TANC2, POM121L9P, ADGRA2, TAF13,
EFNB3, MAGEB4, HEG1, PIP4K2A, RASSF4, PARP11, VAX2, SEC62, SUMO1, ASXL1, ROR2, TTBK2, BAD, FZD10, PLA2G5, KCTD20, LCT, TUBA1A, ATP10D, COL11A1, HSD17B6, SVEP1, NDUFB3, PLAG1, PHF21A,
FADS1, RPE, FXR1, FAM90A1, SYT11, USP13, GAB1, SPART, TRPC3, PRKD1, VEGFB, CLDN18, CES1, WNT1, ALDH1A2, WFDC2, RIF1, PIK3R4, ELL2, ZNF329, CLDN11, ISYNA1, PNMA1, NPPC, STC1,
RPP30, PAX5, TBXT, QKI, RRAGD, ZNF613, GUCA2B, OR10C1, ZNF14, SLC35G2, ZNF512B, OR2B6, GNAS, PCDHA5, RAB6B, GSDME, SERHL, LANCL1, LINC00312, TNFAIP2, TNFRSF4, SIGLEC5, RING1, DIRAS3, ALOX5AP,
THAP11, TM6SF1, UROD, PPP2R5D, JCAD, MYT1L, ZNF528, RDX, CHST7, OGFRL1, LZTS1, STAR, CAMK1G, PHF20, ZNF471, ENO2, SOX30, SYNGR3, MYBL1, MAP4K5, DENND5A, ECI2, GJC1, UBL4A, PUDP,
ZNF304, CCDC88A, ZKSCAN4, CD101, MYL6B, DENND1C, THAP9, HAVCR1, ZNF702P, TBC1D1, CHML, FGF2, CENPT, CITED2, TCEA2, ABL2, PHTF2, VBP1, GCGR, NGFR, ZNF426, CD72, COQ6, ATP10A, CP,
ARHGEF10

Set: LS-513
disease: colorectal carcinoma (Cell Line Ontology, CLO_0007407)
